# 0610007P14Rik

Organism: Mus musculus
Source: miEAA, NPInter precursor

microRNAs (3):
- mmu-mir-145a
- mmu-mir-29a
- mmu-mir-494
